JAK2 (Janus kinase 2)
Homo sapiens, PTMsigDB

Category: kinase substrate sites from in vitro kinase-to-phosphosite screens

Substrates and sites (85):
- CTTN (cortactin): Y141
- STAT3 (signal transducer and activator of transcription 3): Y705
- IRS2 (insulin receptor substrate 2): Y742; Y625; Y632
- GOT2 (glutamic-oxaloacetic transaminase 2): Y75
- MYO1E (myosin IE): Y961
- ADA (adenosine deaminase): Y249
- CAP1 (cyclase associated actin cytoskeleton regulatory protein 1): Y43
- RO60 (Ro60, Y RNA binding protein): Y23
- MDC1 (mediator of DNA damage checkpoint 1): Y775
- FH (fumarate hydratase): Y448
- EMD (emerin): Y161; Y167
- ARHGAP5 (Rho GTPase activating protein 5): Y1109
- DBN1 (drebrin 1): Y163
- SUGT1 (SGT1 assembly cochaperone of MIS12 kinetochore complex): Y245
- ARFGAP3 (ARF GTPase activating protein 3): Y388
- PALLD (palladin, cytoskeletal associated protein): Y731
- EIF3C (eukaryotic translation initiation factor 3 subunit C): Y884
- ARHGEF12 (Rho guanine nucleotide exchange factor 12): Y1213
- ATP1A1 (ATPase Na+/K+ transporting subunit alpha 1): Y684
- RPLP2 (ribosomal protein lateral stalk subunit P2): Y3; Y7
- MUC1 (mucin 1, cell surface associated): Y107
- BAG3 (BAG cochaperone 3): Y86; Y93
- EML4 (EMAP like 4): Y226
- TRIP6 (thyroid hormone receptor interactor 6): Y131
- CAST (calpastatin): Y564; Y701
- HBS1L (HBS1 like translational GTPase): Y58
- RPSA (ribosomal protein SA): Y156
- GOT1 (glutamic-oxaloacetic transaminase 1): Y50
- RPRD2 (regulation of nuclear pre-mRNA domain containing 2): Y1053
- AHCYL1 (adenosylhomocysteinase like 1): Y28
- CDC123 (cell division cycle 123): Y301
- WARS1 (tryptophanyl-tRNA synthetase 1): Y316
- CCDC86 (coiled-coil domain containing 86): Y109
- CDC5L (cell division cycle 5 like): Y459
- SCAF1 (SR-related CTD associated factor 1): Y238
- SAP30BP (SAP30 binding protein): Y149
- DSP (desmoplakin): Y56
- PDLIM5 (PDZ and LIM domain 5): Y148
- FAM177A1 (family with sequence similarity 177 member A1): Y139
- NAA80 (N-alpha-acetyltransferase 80, NatH catalytic subunit): Y271
- RBM3 (RNA binding motif protein 3): Y117; Y125
- CEP170 (centrosomal protein 170): Y532
- TPD52 (tumor protein D52): Y96
- TFG (trafficking from ER to golgi regulator): Y388; Y395
- PDCD6IP (programmed cell death 6 interacting protein): Y319
- P0DN76: Y4
- KATNB1 (katanin regulatory subunit B1): Y382
- FHL1 (four and a half LIM domains 1): Y117
- RANBP3 (RAN binding protein 3): Y47
- SMG9 (SMG9 nonsense mediated mRNA decay factor): Y147
- TFRC (transferrin receptor): Y20
- ZC3HAV1 (zinc finger CCCH-type containing, antiviral 1): Y299
- HNRNPA2B1 (heterogeneous nuclear ribonucleoprotein A2/B1): Y247
- INPPL1 (inositol polyphosphate phosphatase like 1): Y1135
- CPSF6 (cleavage and polyadenylation specific factor 6): Y317
- UPF1 (UPF1 RNA helicase and ATPase): Y1107
- ACTR3 (actin related protein 3): Y16
- ERBIN (erbb2 interacting protein): Y733
- DLG1 (discs large MAGUK scaffold protein 1): Y709
- TTC1 (tetratricopeptide repeat domain 1): Y280
- POLR2I (RNA polymerase II subunit I): Y111
- FLVCR1 (FLVCR choline and heme transporter 1): Y22
- NIBAN1 (niban apoptosis regulator 1): Y132
- SCAMP3 (secretory carrier membrane protein 3): Y35; Y41
- ABLIM1 (actin binding LIM protein 1): Y123
- DDX5 (DEAD-box helicase 5): Y439
- OSBP (oxysterol binding protein): Y767
- HSPB1 (heat shock protein family B (small) member 1): Y133
- CNOT12 (CCR4-NOT transcription complex subunit 12): Y897
- Q14568: Y308
- TPD52L2 (TPD52 like 2): Y106
- SEC16A (SEC16 homolog A, endoplasmic reticulum export factor): Y311
- LRRFIP1 (LRR binding FLII interacting protein 1): Y541
- EIF5A (eukaryotic translation initiation factor 5A): Y98
- ELAVL1 (ELAV like RNA binding protein 1): Y109
- HDLBP (high density lipoprotein binding protein): Y40
- ROBO1 (roundabout guidance receptor 1): Y1014
- CNBP (CCHC-type zinc finger nucleic acid binding protein): Y152; Y68
- PDP1 (pyruvate dehydrogenase phosphatase catalytic subunit 1): Y381
- USO1 (USO1 vesicle transport factor): Y655
- NAXE (NAD(P)HX epimerase): Y152
- OTUD4 (OTU deubiquitinase 4): Y373
- TNS1 (tensin 1): Y766
- TJP1 (tight junction protein 1): Y986; Y1281; Y1274; Y1275
- SNAP29 (synaptosome associated protein 29): Y44
